MP_SMALL_EXOCCIPITAL_BONE
Mus musculus, MSigDB 2026.2.Mm, Mammalian Phenotype Ontology

reduced size of the bone or region on the lateral sides of the great foremen of the skull, which often forms a part of the occipital in the adult, but is usually distinct in the young

Exact source: MP:0004445

Members (5):
Foxc2, Hhat, Nedd4, Nkx3-2, Psip1
